Set: plod1
Species: Homo sapiens
Database: Harmonizome dataset GeneRIF Biological Term Annotations
Description: procollagen-lysine, 2-oxoglutarate 5-dioxygenase 1. Lysyl hydroxylase is a membrane-bound homodimeric protein localized to the cisternae of the endoplasmic reticulum. The enzyme (cofactors iron and ascorbate) catalyzes the hydroxylation of lysyl residues in collagen-like peptides. The resultant hydroxylysyl groups are attachment sites for carbohydrates in collagen and thus are critical for the stability of intermolecular crosslinks. Some patients with Ehlers-Danlos syndrome type VI have deficiencies in lysyl hydroxylase activity. [provided by RefSeq, Jul 2008] (NCBI Entrez Gene Database, 5351)
Set type: biological term
Association: gene-biological term associations from literature-supported statements describing functions of genes
Measurement: association by literature curation

Genes (9):
ACTA2, COL11A1, COL18A1, COL3A1, FBN1, MYH11, PLOD1, PLOD2, SLC2A10
